Gene set: endosomal transport (GO:0016197)
Species: Caenorhabditis elegans
Database: WormEnrichr library GO Biological Process GeneRIF
Set type: genes linked to the term through PubMed papers that mention both

Genes (59):
mtm-9 tat-1 haf-4 vps-22 maa-1 ist-1 lin-18 rme-8 clic-1 arl-8 sec-10 exc-9 stam-1 arx-7 mtm-6 vps-25 ehbp-1 bec-1 tat-5 vab-1 sid-5 pkd-2 haf-9 lov-1 mrp-5
sorf-1 mib-1 cnt-1 chc-1 unc-108 rabx-5 rme-1 vps-33.1 vps-33.2 tbc-8 vps-36 sel-2 lin-12 vps-32.1 sorf-2 exoc-8 gpb-1 rab-7 sand-1 vps-18 gpr-1 hrg-1 ric-19 madd-3 hgrs-1
mig-14 unc-16 rab-5 let-23 alx-1 vps-29 rab-10 exoc-7 gpr-2
